# Menopausal and postmenopausal disorders

Organism: Homo sapiens
Source: Enrichr library PheWeb 2019
Set type: genes mapped to variants associated with a trait
Resource: http://pheweb.sph.umich.edu/

Genes (25):
EPHA5, ZIC1, MAPK13, NALF1, MAPK14, KCNMA1, NT5M, PUDP, TMEM61, PSMG1, RRAGC, FGGY, SPRY2, APOBEC3A, ADARB2, RANBP3L, SHROOM3, TRIM77, PRRX1, ZNF474, KIAA0513, SPTBN4, NOX4, ARK2C, LPIN2
